GO term: glycylpeptide N-tetradecanoyltransferase activity
Species: Sus scrofa
Database: Gene Ontology annotations
Description: Catalysis of the reaction: tetradecanoyl-CoA + glycyl-peptide = CoA + N-tetradecanoylglycyl-peptide.
Identifier: GO:0004379
Synonyms: N-myristoyltransferase activity
Parent terms: is a myristoyltransferase activity
Aspect: molecular function
Evidence codes: IBA biological aspect of ancestor; IEA electronic annotation

Genes annotated directly (2):
- NMT1 (N-myristoyltransferase 1): enables, IEA; IBA
- NMT2 (N-myristoyltransferase 2): enables, IEA; IBA
